# median tooth

Organism: Drosophila melanogaster
Source: Alliance of Genome Resources curated wild-type expression

A grey, shovel-like structure that marks the site where the posterior roof of the atrium merges with the inner layer of the dorsal pouch. It is on the midline of the atrium, at the level of the anterior processes of the H-piece (hypostomal sclerite). It is characteristic of the first larval stage.

Genes expressed here (2):
- hry (hairy): (embryonic stage 7, immunohistochemistry) PMID:2612375; (embryonic cycle 6, immunohistochemistry) PMID:2612375; 16 more
- Msr-110 (Msr-110): (embryonic stage 11, RNA in situ) PMID:8562421

Identifier: FBbt:00001861
Synonyms: unpaired labrum
Parent terms: is a cuticular specialization; part of labral segment; part of pharyngeal sclerite
